negative regulation of TORC1 signaling
Saccharomyces cerevisiae S288C, Gene Ontology annotations

Any process that stops, prevents or reduces the frequency, rate or extent of TORC1 signaling.

Identifier: GO:1904262
Synonyms: down regulation of TORC1 signal transduction; down regulation of TORC1 signaling; down-regulation of TORC1 signal transduction; down-regulation of TORC1 signaling; downregulation of TORC1 signal transduction; downregulation of TORC1 signaling
Parent terms: is a negative regulation of TOR signaling; is a regulation of TORC1 signaling
Regulates: negatively regulates TORC1 signaling
Aspect: biological process
Evidence codes: IBA biological aspect of ancestor; IEA electronic annotation; IGI genetic interaction; IMP mutant phenotype

Genes annotated directly (10):
- AIT1 (Ait1p): acts upstream of or within, IMP (part of cellular response to amino acid starvation; occurs in fungal-type vacuole membrane) PMID:36047762
- HSF1 (stress-responsive transcription factor HSF1): involved in, IMP PMID:18270585
- IML1 (GTPase-activating protein IML1): involved in, IMP PMID:23716719; IBA
- NPR2 (nitrogen permease regulating protein NPR2): involved in, IMP (part of cellular response to amino acid starvation) PMID:19521502; IGI with NPR3 PMID:23716719; IGI with IML1 PMID:23716719; IMP PMID:23716719; 5 more
- NPR3 (Npr3p): involved in, IMP (part of cellular response to amino acid starvation) PMID:19521502; IGI with NPR2 PMID:23716719; IGI with IML1 PMID:23716719; IMP PMID:23716719; 4 more
- PBP1 (Pbp1p): involved in, IMP PMID:30982600
- PSR1 (phosphatase): involved in, IGI with PSR2 (part of cellular response to amino acid starvation) PMID:30142151; IMP (part of cellular response to amino acid starvation) PMID:30142151; IEA
- PSR2 (putative phosphatase): involved in, IGI with PSR1 (part of cellular response to amino acid starvation) PMID:30142151; IEA
- TIP41 (Tip41p): acts upstream of or within, IMP PMID:11741537
- WHI2 (Whi2p): involved in, IGI with NPR2 (part of cellular response to amino acid starvation) PMID:30142151; IGI with NPR3 (part of cellular response to amino acid starvation) PMID:30142151; IGI with GTR2 (part of cellular response to amino acid starvation) PMID:30142151; IGI with GTR1 (part of cellular response to amino acid starvation) PMID:30142151; 1 more
